GO term: type 2 angiotensin receptor binding
Species: Gallus gallus
Database: Gene Ontology annotations
Description: Binding to a type 2 angiotensin receptor.
Identifier: GO:0031703
Synonyms: AT2 receptor binding
Parent terms: is a angiotensin receptor binding
Aspect: molecular function
Evidence codes: IEA electronic annotation

Genes annotated directly (1):
- AGT (angiotensinogen): enables, IEA
